# negative regulation of mesenchymal cell apoptotic process

Organism: Homo sapiens
Source: Harmonizome dataset GO Biological Process Annotations
Set type: biological process
Association: gene-biological process associations from curated gene annotations
Measurement: association by literature curation

Any process that stops, prevents or reduces the frequency, rate or extent of mesenchymal cell apoptotic process. (Gene Ontology, GO_2001054)

Genes (10):
BMP7 GDF5 HIF1A HNF1B PAX2 PAX8 POU3F4 SHH SOX9 TBX1

Link: http://amigo.geneontology.org/amigo/term/GO:2001054
